Organism: Homo sapiens
Source: Harmonizome dataset HMDB Metabolites of Enzymes
Set type: metabolite
Association: protein-metabolite associations by manual literature curation
Measurement: association by literature curation

Genes (34):
- APOA1 (apolipoprotein A1)
- APOA4 (apolipoprotein A4)
- APOA5 (apolipoprotein A5)
- APOB (apolipoprotein B)
- APOC3 (apolipoprotein C3)
- APOE (apolipoprotein E)
- CD36 (CD36 molecule (CD36 blood group))
- CEL (carboxyl ester lipase)
- CES1 (carboxylesterase 1)
- CETP (cholesteryl ester transfer protein)
- CPT1A (carnitine palmitoyltransferase 1A)
- CPT1B (carnitine palmitoyltransferase 1B)
- CPT2 (carnitine palmitoyltransferase 2)
- DGAT1 (diacylglycerol O-acyltransferase 1)
- DGAT2 (diacylglycerol O-acyltransferase 2)
- LIPA (lipase A, lysosomal acid type)
- LIPC (lipase C, hepatic type)
- LIPE (lipase E, hormone sensitive type)
- LIPF (lipase F, gastric type)
- LIPG (lipase G, endothelial type)
- LPL (lipoprotein lipase)
- MGLL (monoglyceride lipase)
- MOGAT1 (monoacylglycerol O-acyltransferase 1)
- MOGAT2 (monoacylglycerol O-acyltransferase 2)
- MOGAT3 (monoacylglycerol O-acyltransferase 3)
- MTTP (microsomal triglyceride transfer protein)
- P4HB (prolyl 4-hydroxylase subunit beta)
- PLB1 (phospholipase B1)
- PNLIP (pancreatic lipase)
- PNLIPRP1 (pancreatic lipase related protein 1)
- PNLIPRP2 (pancreatic lipase related protein 2 (gene/pseudogene))
- PNPLA3 (patatin like domain 3, 1-acylglycerol-3-phosphate O-acyltransferase)
- PNPLA4 (patatin like domain 4, phospholipase and triacylglycerol lipase)
- SLC27A1 (solute carrier family 27 member 1)

Gene list: TG(24:1(15Z)/22:4(7Z,10Z,13Z,16Z)/18:4(6Z,9Z,12Z,15Z))
Link: http://www.hmdb.ca/metabolites/HMDB52263
